Organism: Rattus norvegicus
Source: miEAA, GO Annotations indirect mature

microRNAs (1):
- rno-miR-499-5p

microRNA set: positive regulation of lysosome organization (GO:1905673)
